chromatin remodeling
Gallus gallus, Gene Ontology annotations

A dynamic process of chromatin reorganization resulting in changes to chromatin structure. These changes allow DNA metabolic processes such as transcriptional regulation, DNA recombination, DNA repair, and DNA replication.

Identifier: GO:0006338
Synonyms: chromatin modeling; chromatin modelling; chromatin remodelling
Parent terms: is a chromatin organization
Child terms with annotated genes: nucleosome organization (41); epigenetic regulation of gene expression (153); R-loop processing (8); transcription elongation-coupled chromatin remodeling (10); DNA repair-dependent chromatin remodeling (17)
Aspect: biological process
Evidence codes: IBA biological aspect of ancestor; IEA electronic annotation; ISS sequence or structural similarity

Genes annotated directly (6):
- BMI1 (BMI1 proto-oncogene, polycomb ring finger): involved in, ISS
- CHEK1 (checkpoint kinase 1): involved in, ISS
- MIER1 (MIER1 transcriptional regulator): involved in, ISS; IEA
- MYSM1 (Myb like, SWIRM and MPN domains 1): involved in, IBA; IEA; ISS
- RBBP4 (RB binding protein 4, chromatin remodeling factor): involved in, IBA; IEA; ISS
- ZBTB7A (zinc finger and BTB domain containing 7A): involved in, ISS

Genes annotated directly: involved in, IEA (146):
SIRT6, EOMES, SMYD2, EYA2, SMARCAD1, PAX6, INO80B, SUDS3, PWWP2B, SMYD3, MTA3, RPS6KA5, SMARCA2, USP22, NCOA3, SMYD1, PKN3, LOC121111906, DMAP1, PRKCA, PAXIP1, ATR, A0A8V1ALD4, HDAC1, NAA50,
TP53BP1, MORC1, BPTF, IWS1, EP300, LOC107050768, SETD5, INO80D, KAT14, USP16, PPP1R36, HDAC9, RAD23A, SMARCC1, MIER2, PRKAA2, ING3, ING4, DCAF1, ARID1A, C6orf89, JMJD1C, SETD7, RAD23B, BAZ1A,
A0A8V0ZZT9, TAF9, SMARCD2, MECOM, SFPQ, RSF1, GATAD1, USP49, TGM2, TOP1, BUB1, EZH2, KAT6A, MTA2, RSBN1, A0A8V0X4Y2, WAC, SETDB2, RNF20, ACTR8, SATB2, HDAC10, PRDM2, SMARCA4, MINA,
NR5A2, KDM8, BRPF3, MTA1, PRDM13, SUV39H2, CREBBP, EZH1, NFKBIZ, PHC1, TAF1, ERCC6, MBD3, KDM3B, SMARCA5, SIRT5, CDK1, MINDY2, MYC, ASH1L, EYA3, MCRS1, SOX9, TAF10, KDM3A,
NAA40, NUDT5, PRKDC, PHF10, ATM, PRDM6, PRDM8, SIRT4, NFRKB, JMJD6, SETD1A, EYA1, KDM6A, GSG2, NSD1, KMT2C, RBBP7, PRMT5, WHSC1, MINDY1, SETMAR, PAK1, TBR1, SMARCE1, SETBP1,
YY2, FOXA1, WHSC1L1, HDAC2, RIOX1, BCOR, CECR2, JAK2, KMT5B, PCGF5, SMARCA1, VRK1, CDK2, PRDM16, CLOCK, MEAF6, SIRT3, TET1, PRKCB, PCGF6, ARID1B

Genes annotated directly: involved in, IBA (44):
A0A8V0X2U4, A0A8V0ZSY5, ACTR6, BRD1, BRD2, BRD3, BRD4, CFDP1, CHD6, CHD7, CHRAC1, HCFC2, HDGF, HDGFRP2, HMGB1, HMGB2, JADE1, JADE2, JARID2, KAT2A, KDM2A, KDM4A, KDM4B, KDM4C, KDM5A,
KDM5B, KDM7A, LOC117654556, MLLT10, MLLT6, NPM1, NPM3, PHF14, PHF2, PRMT1, PRMT3, PRMT7, PRMT9, PSIP1, TADA2A, TADA2B, VPS72, YEATS2, YEATS4

Genes annotated directly: involved in, IBA; IEA (11):
- KAT2B (lysine acetyltransferase 2B)
- MSL1 (male specific lethal 1 homolog)
- SETD4 (SET domain containing 4)
- ATRX (ATRX, chromatin remodeler)
- BRPF1 (bromodomain and PHD finger containing 1)
- ACTL6A (actin like 6A)
- ACTR5 (ARP5 actin-related protein 5 homolog)
- GATAD2A (GATA zinc finger domain containing 2A)
- NPM2 (nucleophosmin/nucleoplasmin 2)
- KDM2B (lysine demethylase 2B)
- ZNF827 (zinc finger protein 827)

Genes annotated directly: involved in, IEA; IBA (11):
HIRA, LOC107050721, SMARCB1, PBRM1, BAZ1B, INO80, SATB1, CHD4, CHD1L, CHD5, INO80C

Further genes annotated to more specific terms (177):
H1-0, ALKBH4, NFAT5, A0A8V0YVZ5, SIRT2, A0A8V0YH91, ALKBH1, H3-3A, GLMN, MPHOSPH8, RB1, HP1BP3, P35062, TRIM28, H2AZ1, H2AFB2, DNMT3A, FAM172BP, ATAD2B, NRDE2, RAD54L2, WBP2, LMNB2, TNRC18, SRPK2,
SPTY2D1, NOC2L, MTF2, LMNA, H2A2BL, PCID2, EHMT1, UIMC1, BAP1, PRIMPOL, ZNFX1, A0A8V0ZGC6, MRE11, CTPS1, BEND3, ASH2L, A0A8V0YNX2, TDG, CBX3, P09987, TRRAP, KMT5A, UHRF1, KAT6B, DTX3L,
SUZ12, H2AC39, PHF19, DNMT1, H2AZ2, A0A8V0YDA5, H2AX, GPX1, TDRD9, SMYD5, LMNB1, SART3, H4C37, CGGBP1, SAMD7, BAHD1, OGG1, KDM1B, NAA60, TASOR, KMT2D, ATF2, AICDA, MACROH2A2, F1P5G5,
PPM1D, MSL2, RNF8, MBD2, A0A8V0YYC6, SSRP1, H1-03, LHX2, BRCC3, ACACA, PCNA, CHAF1B, SETDB1, G2E3, A0A8V0YLZ9, LMNAL, GABRB3, H1-01, KMT2E, ATF7IP, CDK9, EED, HDAC3, UHRF2, NBN,
APOBEC2, A0A8V0YF45, TFAP2C, HAT1, CBX1, SHPRH, DCAF13, ARB2A, ZDBF2, H1-1L, HDAC8, ATAD2, H2AFYMACROH2A1, RAD50, RNF168, A0A8V0XAB0, CBX5, MAEL, PIWIL1, GLYR1, A0A8V0X885, HDAC11, A0A8V0YP06, UBR5, TET2,
TRIM37, KAT7, HNRNPU, NAP1L1, BAZ2A, TDRD1, ZNF335, CHAF1A, SUPT4H1, CHD1W, DDB1, METTL23, TDRD3, TDRD5, TET3, BAZ2B, BRD7, KDM1A, H1-010, OTUD5, DNAJC9, HDAC7, ARID5B, PPHLN1, SIN3A,
SGF29, APLF, N6AMT1, SIRT1, DOT1L, HDAC4, CHD1, SETD2, H1-1R, CTCF, TASOR2, NAP1L4, P02263, SUPT6H, MCM3AP, H1-10, SET, CREBZF, KMT2A, LOC121108097, RIF1, HPF1, RBM14, FKBP6, CHD2,
PCYT2, H4C38
